Organism: Homo sapiens
Source: miEAA, NPInter precursor

microRNAs (1):
hsa-mir-24-1

microRNA set: RP5-1077H22.1
